# thiamine diphosphate biosynthetic process

Organism: Homo sapiens
Source: Gene Ontology annotations
Aspect: biological process
Evidence codes: IBA biological aspect of ancestor; IDA direct assay; IEA electronic annotation

The chemical reactions and pathways resulting in the formation of thiamine diphosphate, a derivative of thiamine (vitamin B1) which acts as a coenzyme in a range of processes including the Krebs cycle.

Genes annotated directly (1):
- TPK1 (thiamin pyrophosphokinase 1): involved in, IDA PMID:11342111; IDA PMID:38547260; IEA; IBA

Genes annotated directly: involved in, IEA (4):
SLC19A3, SLC19A2, THTPA, SLC25A19

Identifier: GO:0009229
Synonyms: thiamin diphosphate biosynthetic process; thiamin pyrophosphate biosynthesis; thiamin pyrophosphate biosynthetic process; thiamine diphosphate anabolism; thiamine diphosphate biosynthesis; thiamine diphosphate formation
Parent terms: is a thiamine diphosphate metabolic process; is a thiamine-containing compound biosynthetic process; is a organophosphate biosynthetic process
